Organism: Bos taurus
Source: Gene Ontology annotations
Aspect: molecular function
Evidence codes: IEA electronic annotation

Genes annotated directly: enables, IEA (6):
- DROSHA (drosha ribonuclease III)
- ETV3 (ETS variant transcription factor 3)
- POT1 (protection of telomeres 1)
- SMAD1 (SMAD family member 1)
- SMAD3 (SMAD family member 3)
- SMAD5 (SMAD family member 5)

GO term: DEAD/H-box RNA helicase binding
Binding to a DEAD/H-box RNA helicase.
Identifier: GO:0017151
Parent terms: is a enzyme binding
